microRNA set: AMP phosphorylation (GO:0006756)
Species: Mus musculus
Database: miEAA, GO Annotations indirect mature

microRNAs (1):
- mmu-miR-223-3p
